Relations of Homo sapiens XPOT in curated interaction databases, through Pathway Commons

XPOT interacts with AAR2 (BioGRID) [PMID 28561026]; ACE2 (BioGRID) [PMID 36057605]; ACP3 (BioGRID) [PMID 28675297]; ACTA1 (BioGRID) [PMID 35831314]; AGR2 (BioGRID) [PMID 30575818]; AIRE (BioGRID) [PMID 20085707]; AKAP1 (BioGRID) [PMID 34079125]; ANKRD55 (BioGRID) [PMID 31620119]; ANPEP (BioGRID) [PMID 34709727]; APEX1 (BioGRID) [PMID 22863883]; APP (IntAct) [PMID 30664241]; AR (BioGRID) [PMID 35785414]; ARAF (BioGRID) [PMID 29777862]; ARHGAP24 (BioGRID) [PMID 36168627]; ARMC5 (BioGRID) [PMID 35687106]; ARMC6 (IntAct/BioGRID) [PMID 26496610]; ARMC8 (BioGRID) [PMID 29911972]; ASXL1 (BioGRID) [PMID 32683582]; AXL (IntAct/BioGRID) [PMID 35384245]; BET1 (IntAct/BioGRID) [PMID 29568061]; BICD2 (BioGRID) [PMID 35831314]; BSG (BioGRID) [PMID 34709727]; C9orf78 (BioGRID) [PMID 35241646]; CA9 (BioGRID) [PMID 23181366]; CAMKK2 (IntAct/BioGRID) [PMID 20562859].
XPOT interacts with CCNF (BioGRID) [PMID 36114006]; CD274 (BioGRID) [PMID 32941674]; CD70 (BioGRID) [PMID 33961781]; CDC14B (IntAct/BioGRID) [PMID 27880917]; CDC25B (BioGRID) [PMID 28675297]; CDC34 (BioGRID) [PMID 29564676]; CDC42 (BioGRID) [PMID 31871319]; CFTR (IntAct/BioGRID) [PMID 26618866, 36012204]; CIT (BioGRID) [PMID 31586073]; CLEC16A (BioGRID) [PMID 36538041]; CLN3 (IntAct/BioGRID) [PMID 20562859]; CNPY3 (IntAct/BioGRID) [PMID 30021884]; COMTD1 (BioGRID) [PMID 33961781]; CTDP1 (IntAct/BioGRID) [PMID 31240132]; CTSS (BioGRID) [PMID 34709727]; CUL3 (BioGRID) [PMID 35563538]; CUL5 (IntAct/BioGRID) [PMID 21145461]; DDRGK1 (BioGRID) [PMID 32807901]; DPF3 (BioGRID) [PMID 26582913]; DPP4 (BioGRID) [PMID 34709727]; DUSP16 (BioGRID) [PMID 28675297]; DUSP2 (BioGRID) [PMID 28675297]; DUSP23 (BioGRID) [PMID 28675297]; DUSP26 (BioGRID) [PMID 28675297]; DUSP7 (BioGRID) [PMID 28675297].
XPOT interacts with ECH1 (IntAct) [PMID 29426014]; ECT2 (BioGRID) [PMID 22990118]; EFNA4 (BioGRID) [PMID 33961781]; EGFR (IntAct/BioGRID) [PMID 15657067, 23956138, 24797263, 35384245]; EGLN3 (BioGRID) [PMID 26972000]; EIF5A (BioGRID) [PMID 35831314]; EML1 (BioGRID) [PMID 35831314]; EP300 (BioGRID) [PMID 33742100]; EPHA1 (IntAct/BioGRID) [PMID 28514442, 33961781]; ERF (BioGRID) [PMID 35271311]; ETV3 (IntAct/BioGRID) [PMID 35140242]; ETV6 (IntAct/BioGRID) [PMID 35140242]; FBXO25 (BioGRID) [PMID 20473970]; FBXO6 (BioGRID) [PMID 22268729]; FBXO7 (IntAct/BioGRID) [PMID 26496610]; FBXW7 (BioGRID) [PMID 33658012]; FGFR3 (IntAct/BioGRID) [PMID 35384245]; FLT1 (IntAct/BioGRID) [PMID 35384245]; FLT3 (IntAct/BioGRID) [PMID 35384245]; FLT4 (IntAct/BioGRID) [PMID 35384245]; GCSH (BioGRID) [PMID 26344197]; GPR17 (BioGRID) [PMID 33961781]; GPR182 (BioGRID) [PMID 33961781]; GRB2 (BioGRID) [PMID 35831314]; H2AZ2 (BioGRID) [PMID 35831314].
XPOT interacts with HDAC5 (BioGRID) [PMID 21081666]; HDAC6 (IntAct/BioGRID) [PMID 26496610]; HDLBP (BioGRID/HPRD) [PMID 10657246]; HIF1A (BioGRID) [PMID 27320910]; HLA-B (BioGRID) [PMID 33961781]; HMGB1 (BioGRID) [PMID 35831314]; HSP90B1 (BioGRID) [PMID 35831314]; HSPA13 (IntAct) [PMID 35914814]; HSPB1 (BioGRID) [PMID 30669930]; HTR6 (BioGRID) [PMID 23027611]; IFT27 (IntAct) [PMID 27173435]; ILVBL (BioGRID) [PMID 33961781]; IQCB1 (IntAct/BioGRID) [PMID 21565611]; IQGAP1 (BioGRID) [PMID 35831314]; IRAK1 (IntAct/BioGRID) [PMID 32707033]; JUN (IntAct) [PMID 25609649]; KIR2DL4 (BioGRID) [PMID 33961781]; KRT75 (IntAct/BioGRID) [PMID 32296183]; KRT8 (BioGRID) [PMID 34079125]; LMBR1L (BioGRID) [PMID 31073040]; MAP3K3 (IntAct) [PMID 14743216]; MCMBP (BioGRID) [PMID 22863883]; MFSD4A (BioGRID) [PMID 33961781]; MS4A4A (IntAct/BioGRID) [PMID 30833792]; MYC (IntAct/BioGRID) [PMID 17314511, 29467282].
XPOT interacts with NAA40 (BioGRID) [PMID 26344197]; NASP (BioGRID) [PMID 35831314]; NEFM (BioGRID) [PMID 34079125]; NFRKB (BioGRID) [PMID 22863883]; NR2C2 (BioGRID) [PMID 30463901]; NRP1 (BioGRID) [PMID 34709727]; NTRK1 (BioGRID) [PMID 25921289]; NTRK3 (IntAct/BioGRID) [PMID 35384245]; NUDCD1 (BioGRID) [PMID 35831314]; NUP107 (BioGRID) [PMID 35831314]; NUP133 (BioGRID) [PMID 35831314]; NUP153 (BioGRID/HPRD) [PMID 12138183, 35831314]; NUP160 (BioGRID) [PMID 35831314]; NUP205 (BioGRID) [PMID 35831314]; NUP214 (HPRD) [PMID 12138183]; NUP62 (BioGRID) [PMID 35831314]; NUP88 (BioGRID) [PMID 35831314]; NUP93 (BioGRID) [PMID 35831314]; NUP98 (BioGRID) [PMID 35831314]; OPTN (BioGRID) [PMID 33545068]; P2RY6 (IntAct/BioGRID) [PMID 30833792]; P2RY8 (BioGRID) [PMID 33961781]; P4HA1 (BioGRID) [PMID 35831314]; PAPSS1 (BioGRID) [PMID 22863883]; PHB1 (BioGRID) [PMID 27025967].
XPOT interacts with PIH1D1 (BioGRID) [PMID 28515276]; PLEKHA4 (BioGRID) [PMID 31091453]; POLR1E (BioGRID) [PMID 34079125]; POLR1G (BioGRID) [PMID 34079125]; POMK (IntAct/BioGRID) [PMID 32707033]; POU6F2 (IntAct/BioGRID) [PMID 32296183]; PRKN (BioGRID) [PMID 35509820]; PSMA1 (BioGRID) [PMID 35831314]; PSMA3 (BioGRID) [PMID 26344197]; PSMA4 (BioGRID) [PMID 26344197]; PSMA6 (BioGRID) [PMID 35831314]; PSMB2 (BioGRID) [PMID 26344197]; PTPMT1 (BioGRID) [PMID 28675297]; PTPRA (BioGRID) [PMID 27432908]; PTPRE (IntAct/BioGRID) [PMID 27880917]; PTPRH (BioGRID) [PMID 28675297]; PTPRN (BioGRID) [PMID 27432908]; PTPRN2 (BioGRID) [PMID 28675297]; PTPRO (BioGRID) [PMID 28675297]; RAB9A (IntAct/BioGRID) [PMID 29568061]; RAC1 (BioGRID) [PMID 31871319]; RAE1 (BioGRID) [PMID 35831314]; RAN (IntAct/BioGRID/HPRD) [PMID 9660920, 10944119, 11024021, 12138183, 32296183]; RANBP2 (BioGRID/HPRD) [PMID 12138183, 35831314]; RBCK1 (BioGRID) [PMID 35831314].
XPOT interacts with RHOBTB1 (BioGRID) [PMID 31871319]; RHOBTB2 (BioGRID) [PMID 31871319]; RHOF (BioGRID) [PMID 31871319]; RHOG (BioGRID) [PMID 31871319]; RHOH (BioGRID) [PMID 31871319]; RHOU (BioGRID) [PMID 31871319]; RHOV (BioGRID) [PMID 31871319]; RIOK1 (BioGRID) [PMID 21081503]; RIPK4 (IntAct) [PMID 26972000]; RND2 (BioGRID) [PMID 31871319]; RNF126 (BioGRID) [PMID 26508657]; RNF2 (BioGRID) [PMID 24457600]; RNF4 (BioGRID) [PMID 29180619]; RUFY1 (BioGRID) [PMID 36282215]; RYBP (IntAct) [PMID 34316702]; S1PR4 (BioGRID) [PMID 33961781]; SDC3 (BioGRID) [PMID 28675297]; SINHCAF (BioGRID) [PMID 22865885]; SIRT7 (BioGRID) [PMID 22586326]; SLC15A3 (IntAct/BioGRID) [PMID 30833792]; SLC16A11 (IntAct) [PMID 28666119]; SLC2A1 (BioGRID) [PMID 33961781]; SLC38A1 (IntAct) [PMID 25561175]; SNAI1 (BioGRID) [PMID 29331416]; SPRTN (BioGRID) [PMID 33567341].
XPOT interacts with STAU1 (BioGRID) [PMID 30948266]; STIP1 (BioGRID) [PMID 33239621]; STUB1 (BioGRID) [PMID 35831314]; TAF6 (BioGRID) [PMID 35831314]; TEK (IntAct/BioGRID) [PMID 35384245]; TENT5A (IntAct/BioGRID) [PMID 26496610]; TGOLN2 (IntAct/BioGRID) [PMID 29568061]; TIPARP (BioGRID) [PMID 35439318]; TMEM41B (BioGRID) [PMID 30352685]; TMPRSS11B (BioGRID) [PMID 34709727]; TMPRSS2 (BioGRID) [PMID 34709727]; TMPRSS4 (BioGRID) [PMID 34709727]; TNFRSF1A (IntAct) [PMID 14743216]; TNFRSF1B (IntAct) [PMID 14743216]; TNFSF13B (IntAct/BioGRID) [PMID 30833792]; TPR (BioGRID) [PMID 35831314]; TPTE (IntAct/BioGRID) [PMID 28330616, 28675297]; TPTE2 (BioGRID) [PMID 28675297]; TRA2A (IntAct/BioGRID) [PMID 32296183]; TRIM25 (BioGRID) [PMID 29117863]; TRIM67 (BioGRID) [PMID 36215168]; TTLL12 (BioGRID) [PMID 35831314]; TXNL1 (BioGRID) [PMID 22939629]; TYRO3 (IntAct/BioGRID) [PMID 35384245]; UBA2 (BioGRID) [PMID 35831314].
XPOT interacts with UNC93B1 (IntAct/BioGRID) [PMID 30833792]; UPK2 (BioGRID) [PMID 33961781]; USP5 (BioGRID) [PMID 35831314]; USP7 (BioGRID) [PMID 22939629]; VIRMA (BioGRID) [PMID 29507755]; WDR11 (BioGRID) [PMID 26344197]; WWOX (BioGRID) [PMID 30619736]; XPO7 (BioGRID/HPRD) [PMID 11024021, 35831314]; XRCC1 (IntAct/BioGRID) [PMID 26496610]; ZDHHC5 (IntAct) [PMID 31402609]; ZNF598 (BioGRID) [PMID 28685749]; ZRANB1 (BioGRID) [PMID 35944360].